# increased secondary cell septum thickness

Organism: Schizosaccharomyces pombe
Source: PomBase single-locus phenotype annotations

A septation phenotype observed in the vegetative growth phase of the life cycle in which a cell forms a secondary septum that is thicker than normal.

Genes whose perturbation gives this phenotype (4):
- pxl1 (paxillin-like protein Pxl1): pxl1+ (wild_type, Knockdown, microscopy) PMID:26132084
- rho1 (Rho family GTPase Rho1): rho1-Q64L (amino_acid_mutation, Overexpression, microscopy) PMID:9491802
- sbg1 (actinomyosin ring linker protein Sbg1): sbg1+ (wild_type, Knockdown, microscopy) PMID:27898700
- scd1 (RhoGEF Scd1): scd1delta (deletion, microscopy) PMID:26941334

Identifier: FYPO:0005873
Synonyms: increased secondary cell septum thickness during vegetative growth; increased secondary septum thickness; thick secondary septum
Parent terms: is a abnormal septum morphology during vegetative growth
